iModulon: Fnr-2 iModulon
Species: Escherichia coli K-12 MG1655
Database: iModulonDB, dataset modulome
Regulator: Fnr
Function: Transition from aerobic to anaerobic growth; global control of anaerobiosis
Category: Energy Metabolism
Overlap with the known regulon: precision 36%, recall 8%
Method: independent component analysis of an RNA expression compendium
Expression variance explained: 1.26%

Member genes:
- yaaJ (b0007): putative transporter YaaJ [Amino acid transport and metabolism]
- pdhR (b0113): DNA-binding transcriptional dual regulator PdhR [Transcription]
- yahM (b0327): uncharacterized protein YahM
- iprA (b0375): putative DNA-binding transcriptional regulator IprA [Transcription]
- dcuC (b0621): anaerobic C4-dicarboxylate transporter DcuC [Inorganic ion transport and metabolism]
- abrB (b0715): putative regulator [Function unknown]
- bssR (b0836): regulator of biofilm formation [Function unknown]
- yliI (b0837): aldose sugar dehydrogenase YliI [Carbohydrate transport and metabolism]
- hcr (b0872): NADH oxidoreductase [Energy production and conversion]
- hcp (b0873): protein S-nitrosylase [Energy production and conversion]
- dmsA (b0894): dimethyl sulfoxide reductase subunit A [Energy production and conversion]
- dmsB (b0895): dimethyl sulfoxide reductase subunit B [Energy production and conversion]
- ycbJ (b0919): putative phosphotransferase YcbJ [Function unknown]
- yccM (b0992): putative 4Fe-4S membrane protein [Energy production and conversion]
- yccJ (b1003): PF13993 family protein YccJ [Function unknown]
- wrbA (b1004): NAD(P)H:quinone oxidoreductase [Function unknown]
- ndh (b1109): NADH:quinone oxidoreductase II [Energy production and conversion]
- hlyE (b1182): hemolysin E [Post-translational modification, protein turnover,and chaperones]
- fnr (b1334): DNA-binding transcriptional dual regulator FNR [Transcription]
- ynfE (b1587): putative selenate reductase YnfE [Energy production and conversion]
- ynfK (b1593): putative dethiobiotin synthetase [Coenzyme transport and metabolism]
- tqsA (b1601): autoinducer 2 exporter [Signal transduction mechanisms]
- cnu (b1625): H-NS- and StpA-binding protein [Transcription]
- ydhV (b1673): putative oxidoreductase [Energy production and conversion]
- ydhY (b1674): putative 4Fe-4S ferredoxin-type protein [Energy production and conversion]
- ydjX (b1750): DedA family protein YdjX [Function unknown]
- yecH (b1906): DUF2492 domain-containing protein YecH [Function unknown]
- yehC (b2110): putative fimbrial chaperone YehC [Cell motility]
- yehD (b2111): putative fimbrial protein YehD [Cell motility]
- yejG (b2181): protein YejG [Function unknown]
- napB (b2203): periplasmic nitrate reductase cytochrome c550 protein [Energy production and conversion]
- napH (b2204): ferredoxin-type protein NapH [Energy production and conversion]
- napG (b2205): ferredoxin-type protein NapG [Energy production and conversion]
- yfbS (b2292): putative transporter YfbS [Inorganic ion transport and metabolism]
- yfcC (b2298): putative transporter YfcC [Function unknown]
- yfcZ (b2343): DUF406 domain-containing protein YfcZ [Function unknown]
- aegA (b2468): putative oxidoreductase Fe-S subunit AegA [Energy production and conversion]
- grcA (b2579): stress-induced alternate pyruvate formate-lyase subunit [Function unknown]
- hypA (b2726): hydrogenase 3 nickel incorporation protein HypA [Function unknown]
- hypB (b2727): hydrogenase isoenzymes nickel incorporation protein HypB [Transcription]
- hypC (b2728): hydrogenase 3 maturation protein HypC [Post-translational modification, protein turnover,and chaperones]
- hypD (b2729): Fe-(CN)2CO cofactor assembly scaffold protein HypD [Post-translational modification, protein turnover,and chaperones]
- ansB (b2957): L-asparaginase 2 [Amino acid transport and metabolism]
- yqgA (b2966): DUF554 domain-containing protein YqgA [Function unknown]
- hybO (b2997): hydrogenase 2 small subunit [Energy production and conversion]
- exbD (b3005): Ton complex subunit ExbD [Intracellular trafficking, secretion, and vesicular transport]
- exbB (b3006): Ton complex subunit ExbB [Intracellular trafficking, secretion, and vesicular transport]
- ttdR (b3060): DNA-binding transcriptional activator Dan [Transcription]
- tdcA (b3118): DNA-binding transcriptional activator TdcA [Transcription]
- yhbS (b3156): putative acyltransferase with acyl-CoA N-acyltransferase domain [Function unknown]
- yhbT (b3157): SCP2 domain-containing protein YhbT [Lipid transport and metabolism]
- yhbU (b3158): putative peptidase YhbU [Post-translational modification, protein turnover,and chaperones]
- yhbV (b3159): putative peptidase YhbV [Post-translational modification, protein turnover,and chaperones]
- yhcC (b3211): radical SAM family oxidoreductase YhcC [Function unknown]
- feoA (b3408): ferrous iron transport protein A [Inorganic ion transport and metabolism]
- feoB (b3409): Fe(2(+)) transporter FeoB [Inorganic ion transport and metabolism]
- ysaA (b3573): putative electron transport protein YsaA [Energy production and conversion]
- selA (b3591): selenocysteine synthase [Translation, ribosomal structure and biogenesis]
- ravA (b3746): regulatory ATPase RavA [Function unknown]
- rraA (b3929): ribonuclease E inhibitor protein A [Coenzyme transport and metabolism]
- gldA (b3945): L-1,2-propanediol dehydrogenase/glycerol dehydrogenase [Energy production and conversion]
- dcuB (b4123): anaerobic C4-dicarboxylate transporter DcuB [Function unknown]
- ghoS (b4128): antitoxin of the GhoTS toxin-antitoxin system
- yjjP (b4364): putative succinate exporter YjjP [Function unknown]
- yjjW (b4379): putative glycyl-radical enzyme activating enzyme YjjW [Post-translational modification, protein turnover,and chaperones]
- yjjI (b4380): DUF3029 domain-containing protein YjjI [Nucleotide transport and metabolism]
- blr (b4409): beta-lactam resistance protein
- ghoT (b4559): toxin of the GhoTS toxin-antitoxin system [Function unknown]
- yqiD (b4756): protein YqiD [Function unknown]
